Organism: Rattus norvegicus
Source: miEAA, GO Annotations indirect mature

microRNAs (2):
rno-miR-320-3p, rno-miR-378a-3p

microRNA set: insulin receptor activity (GO:0005009)
